# 3'-5' DNA Helicase Activity (GO:0043138)

Organism: Homo sapiens
Source: Enrichr library GO Molecular Function 2026
Set type: genes annotated to a Gene Ontology molecular function
Resource: http://www.geneontology.org/

Genes (17):
- HELQ (helicase, POLQ like)
- WRN (WRN RecQ like helicase)
- RECQL4 (RecQ like helicase 4)
- FBH1 (F-box DNA helicase 1)
- MCM9 (minichromosome maintenance 9 homologous recombination repair factor)
- MCM6 (minichromosome maintenance complex component 6)
- DHX9 (DExH-box helicase 9)
- FANCM (FA complementation group M)
- RECQL5 (RecQ like helicase 5)
- NAV2 (neuron navigator 2)
- ASCC3 (activating signal cointegrator 1 complex subunit 3)
- RECQL (RecQ like helicase)
- BLM (BLM RecQ like helicase)
- MCM5 (minichromosome maintenance complex component 5)
- MCM8 (minichromosome maintenance 8 homologous recombination repair factor)
- ERCC3 (ERCC excision repair 3, TFIIH core complex helicase subunit)
- MCM2 (minichromosome maintenance complex component 2)
